GO term: histone H4 reader activity
Species: Schizosaccharomyces pombe
Database: Gene Ontology annotations
Description: A histone reader that specifically binds either to an unmodified histone H4 or a form modified by a post-translational modification on a specific residue. The most common PTMs on histones are methylation, acetylation and phosphorylation.
Identifier: GO:0140008
Parent terms: is a histone reader activity
Child terms with annotated genes: histone H4K20me2 reader activity (2); histone H4K20me3 reader activity (1)
Aspect: molecular function
Evidence codes: IDA direct assay

Genes annotated directly (1):
- bdf2 (bromodomain-containing protein): enables, IDA (occurs in condensed chromosome, centromeric region; part of heterochromatin boundary formation) PMID:24013502

Further genes annotated to more specific terms (2):
crb2, pdp1
